Relations of Homo sapiens ARL13B in curated interaction databases, through Pathway Commons

ARL13B interacts with ACE2 (BioGRID) [PMID 34709727]; ACSF2 (IntAct/BioGRID) [PMID 32296183]; ACVR1 (BIND) [PMID 15761153]; ADD1 (BioGRID) [PMID 35844135]; ADGRL2 (BioGRID) [PMID 35844135]; AFDN (BioGRID) [PMID 35844135]; AHNAK (BioGRID) [PMID 35844135]; AIG1 (IntAct/BioGRID) [PMID 32296183]; AK8 (BioGRID) [PMID 35844135]; AKAP12 (BioGRID) [PMID 35844135]; ALG3 (IntAct/BioGRID) [PMID 32296183]; AMER1 (BioGRID) [PMID 35844135]; AMOT (BioGRID) [PMID 35844135]; AMOTL1 (BioGRID) [PMID 35844135]; ANKFY1 (BioGRID) [PMID 34079125]; ANKRD26 (BioGRID) [PMID 35844135]; ANKRD46 (IntAct/BioGRID) [PMID 32296183]; ANKRD50 (IntAct/BioGRID) [PMID 26186194, 28514442, 33961781, 35844135]; ANKS6 (BioGRID) [PMID 35844135]; ANPEP (BioGRID) [PMID 34709727]; AOC3 (IntAct/BioGRID) [PMID 32296183]; APBB1 (BioGRID) [PMID 35844135]; APC (BioGRID) [PMID 35844135]; APEH (BioGRID) [PMID 35844135]; AQP10 (IntAct/BioGRID) [PMID 32296183].
ARL13B interacts with ARF6 (BioGRID) [PMID 34079125]; ARL3 (BioGRID) [PMID 35844135]; ARV1 (BioGRID) [PMID 26186194]; ATG16L1 (BioGRID) [PMID 37689310]; ATG9A (BioGRID) [PMID 34369648]; AUP1 (BioGRID) [PMID 35844135]; B4GALNT2 (IntAct/BioGRID) [PMID 32296183]; BASP1 (BioGRID) [PMID 35844135]; BMP10 (IntAct/BioGRID) [PMID 32296183]; BMP2K (BioGRID) [PMID 35844135]; BMPR1B (BIND) [PMID 15761153]; BNIP3 (IntAct/BioGRID) [PMID 32296183]; BRICD5 (IntAct/BioGRID) [PMID 32296183]; C11orf52 (BioGRID) [PMID 34079125]; C1GALT1 (BioGRID) [PMID 32296183]; C2CD2L (IntAct/BioGRID) [PMID 32296183]; C4orf3 (IntAct/BioGRID) [PMID 32296183]; CAV1 (BioGRID) [PMID 34079125]; CCDC167 (IntAct/BioGRID) [PMID 32296183]; CCL4 (IntAct/BioGRID) [PMID 32296183]; CCL4L1 (IntAct/BioGRID) [PMID 32296183]; CCL4L2 (IntAct/BioGRID) [PMID 32296183]; CCNF (BioGRID) [PMID 36114006]; CD151 (IntAct/BioGRID) [PMID 32296183]; CD302 (IntAct/BioGRID) [PMID 32296183].
ARL13B interacts with CD53 (IntAct/BioGRID) [PMID 32296183]; CDC42 (BioGRID) [PMID 31871319]; CDC42EP2 (BioGRID) [PMID 35844135]; CDIPT (IntAct/BioGRID) [PMID 32296183]; CDKL5 (BioGRID) [PMID 35844135]; CFHR5 (IntAct/BioGRID) [PMID 32296183]; CLDN4 (IntAct/BioGRID) [PMID 32296183]; CLDN8 (IntAct/BioGRID) [PMID 32296183]; CLEC4G (IntAct/BioGRID) [PMID 32296183]; CLEC7A (IntAct/BioGRID) [PMID 32296183]; CLN6 (IntAct/BioGRID) [PMID 32296183]; CMTM3 (IntAct/BioGRID) [PMID 32296183]; CMTM7 (IntAct/BioGRID) [PMID 32296183]; COL8A2 (BioGRID) [PMID 32296183]; CSGALNACT2 (IntAct/BioGRID) [PMID 32296183]; CTDSP2 (BioGRID) [PMID 35844135]; CTDSPL (IntAct/BioGRID) [PMID 27880917]; CTNND1 (BioGRID) [PMID 35844135]; CTSA (BioGRID) [PMID 32296183]; CXADR (BioGRID) [PMID 34079125, 35844135]; CXCL16 (BioGRID) [PMID 32296183]; CYB561D2 (IntAct/BioGRID) [PMID 32296183]; DENND6A (BioGRID) [PMID 34079125]; DEPDC7 (BioGRID) [PMID 35844135]; DLG1 (BioGRID) [PMID 35844135].
ARL13B interacts with DNAJC5 (BioGRID) [PMID 33957083]; DSC2 (BioGRID) [PMID 35844135]; DSG2 (BioGRID) [PMID 35844135]; DST (BioGRID) [PMID 35844135]; EBP (IntAct/BioGRID) [PMID 32296183]; EFNB2 (BioGRID) [PMID 35844135]; EGFR (BioGRID) [PMID 35384245]; EMP1 (IntAct/BioGRID) [PMID 32296183]; ENTPD3 (IntAct/BioGRID) [PMID 32296183]; EPB41L2 (BioGRID) [PMID 35844135]; EPB41L3 (BioGRID) [PMID 35844135]; EPB41L5 (BioGRID) [PMID 35844135]; ERBIN (BioGRID) [PMID 35844135]; FAM131B (BioGRID) [PMID 35844135]; FAM171A2 (BioGRID) [PMID 35844135]; FAM171B (BioGRID) [PMID 35844135]; FAM83B (BioGRID) [PMID 35844135]; FASTKD1 (IntAct/BioGRID) [PMID 26186194, 28514442, 33961781]; FAXDC2 (IntAct/BioGRID) [PMID 32296183]; FDFT1 (IntAct/BioGRID) [PMID 32296183]; FERMT2 (BioGRID) [PMID 35844135]; FKBP8 (IntAct/BioGRID) [PMID 32296183]; FLOT1 (BioGRID) [PMID 34079125]; FLVCR1 (BioGRID) [PMID 35844135]; FRMD6 (BioGRID) [PMID 35844135].
ARL13B interacts with FRS2 (BioGRID) [PMID 35844135]; FUNDC2 (IntAct/BioGRID) [PMID 32296183]; FXYD6 (IntAct/BioGRID) [PMID 32296183]; GAB1 (BioGRID) [PMID 35844135]; GAD2 (IntAct/BioGRID) [PMID 32296183]; GEMIN4 (BioGRID) [PMID 35271311]; GIMAP1 (IntAct/BioGRID) [PMID 32296183]; GIMAP5 (IntAct/BioGRID) [PMID 32296183]; GJA1 (BioGRID) [PMID 34079125]; GJB2 (IntAct/BioGRID) [PMID 32296183]; GJD3 (BioGRID) [PMID 34079125]; GORASP1 (BioGRID) [PMID 34079125]; GOSR2 (IntAct/BioGRID) [PMID 32296183]; GPR37L1 (IntAct/BioGRID) [PMID 32296183]; GPRIN1 (BioGRID) [PMID 35844135]; GPRIN3 (BioGRID) [PMID 35844135]; HMOX1 (IntAct/BioGRID) [PMID 32296183]; HMOX2 (IntAct/BioGRID) [PMID 32296183]; HOMER3 (IntAct/BioGRID) [PMID 32296183]; ICMT (IntAct/BioGRID) [PMID 32296183]; IFITM1 (BioGRID) [PMID 34709727]; IFITM3 (BioGRID) [PMID 34709727]; IFT22 (IntAct/BioGRID) [PMID 26186194, 28514442, 33961781]; IFT27 (BioGRID) [PMID 33961781]; IFT46 (IntAct/BioGRID) [PMID 26186194, 28514442, 33961781].
ARL13B interacts with IFT52 (IntAct/BioGRID) [PMID 26186194, 28514442, 33961781]; IFT56 (BioGRID) [PMID 26186194]; IFT70A (IntAct/BioGRID) [PMID 26186194, 28514442, 33961781]; IFT74 (IntAct/BioGRID) [PMID 26186194, 28514442, 33961781]; IFT81 (IntAct/BioGRID) [PMID 26186194, 28514442, 33961781]; IPO11 (BioGRID) [PMID 26186194, 33961781]; ITGAM (IntAct/BioGRID) [PMID 32296183]; ITGB1 (BioGRID) [PMID 35844135]; JAGN1 (IntAct/BioGRID) [PMID 32296183]; KCNJ2 (IntAct/BioGRID) [PMID 32296183, 32541000]; KCNK3 (IntAct) [PMID 36012204]; KIDINS220 (BioGRID) [PMID 35844135]; KLRG1 (IntAct/BioGRID) [PMID 32296183]; KRAS (IntAct/BioGRID) [PMID 30194290, 30639242, 34079125]; LAMP1 (IntAct/BioGRID) [PMID 29568061, 34079125]; LAMP2 (BioGRID) [PMID 34079125]; LAMP3 (BioGRID) [PMID 34079125]; LAMTOR1 (BioGRID) [PMID 34079125]; LCK (BioGRID) [PMID 34079125]; LEPROTL1 (IntAct/BioGRID) [PMID 32296183]; LPAR3 (IntAct/BioGRID) [PMID 32296183]; LSR (BioGRID) [PMID 35844135]; LYN (BioGRID) [PMID 34079125]; MAL2 (IntAct/BioGRID) [PMID 32296183]; MALL (IntAct/BioGRID) [PMID 32296183].
ARL13B interacts with MAPK14 (IntAct/BioGRID) [PMID 26186194, 28514442, 33961781]; MARCKS (BioGRID) [PMID 34079125]; MCAM (BioGRID) [PMID 35844135]; MINDY2 (IntAct/BioGRID) [PMID 26186194, 28514442, 33961781]; MINK1 (BioGRID) [PMID 35844135]; MKRN2 (BioGRID) [PMID 32460013]; MMD (IntAct/BioGRID) [PMID 32296183]; MOSPD3 (IntAct/BioGRID) [PMID 32296183]; MUCL1 (IntAct/BioGRID) [PMID 32296183]; MYADML2 (IntAct/BioGRID) [PMID 32296183]; MYO1C (BioGRID) [PMID 35844135]; MYO6 (BioGRID) [PMID 35844135]; NAT8 (IntAct/BioGRID) [PMID 32296183]; NCAM1 (BioGRID) [PMID 35844135]; NECTIN2 (BioGRID) [PMID 35844135]; NF2 (BioGRID) [PMID 35844135]; NINJ2 (IntAct/BioGRID) [PMID 32296183]; NKG7 (IntAct/BioGRID) [PMID 32296183]; NOTCH2 (BioGRID) [PMID 35844135]; NRAS (IntAct/BioGRID) [PMID 30194290, 30639242]; NRM (IntAct/BioGRID) [PMID 32296183]; NUCB2 (BioGRID) [PMID 32296183]; OCLN (BioGRID) [PMID 34079125, 35844135]; ORMDL1 (IntAct/BioGRID) [PMID 32296183]; ORMDL3 (IntAct/BioGRID) [PMID 32296183].
ARL13B interacts with PABPC4 (BioGRID) [PMID 35844135]; PAEP (IntAct/BioGRID) [PMID 32296183]; PANX1 (BioGRID) [PMID 34079125]; PARD3 (BioGRID) [PMID 35844135]; PDCD11 (BioGRID) [PMID 33961781]; PDXDC1 (IntAct/BioGRID) [PMID 26186194, 28514442]; PDZK1IP1 (IntAct/BioGRID) [PMID 32296183]; PEAK1 (BioGRID) [PMID 35844135]; PGAP2 (IntAct/BioGRID) [PMID 32296183]; PHACTR4 (BioGRID) [PMID 35844135]; PKHD1 (BioGRID) [PMID 35844135]; PKNOX1 (IntAct) [PMID 35914814]; PKP2 (BioGRID) [PMID 35844135]; PLN (IntAct/BioGRID) [PMID 32296183]; PLP1 (IntAct/BioGRID) [PMID 32296183]; PLPP4 (IntAct/BioGRID) [PMID 32296183]; PLPPR2 (IntAct/BioGRID) [PMID 32296183]; PMP22 (IntAct/BioGRID) [PMID 32296183]; PPFIA1 (BioGRID) [PMID 35844135]; PRB1 (BioGRID) [PMID 32296183]; PRKACA (BioGRID) [PMID 33957083]; PTPN13 (BioGRID) [PMID 35844135]; PTPN9 (IntAct/BioGRID) [PMID 32296183]; PTPRH (IntAct/BioGRID) [PMID 27880917]; RAB11A (BioGRID) [PMID 34079125, 37232246].
ARL13B interacts with RAB11FIP5 (BioGRID) [PMID 35844135]; RAB18 (BioGRID) [PMID 26186194]; RAB25 (BioGRID) [PMID 37232246]; RAB2A (BioGRID) [PMID 34079125]; RAB35 (BioGRID) [PMID 34079125]; RAB3B (BioGRID) [PMID 34079125]; RAB4A (BioGRID) [PMID 34079125]; RAB5A (BioGRID) [PMID 34079125]; RAB5C (BioGRID) [PMID 34079125]; RAB9A (IntAct/BioGRID) [PMID 29568061, 34079125]; RAC1 (BioGRID) [PMID 31871319]; RAC2 (BioGRID) [PMID 31871319]; RAC3 (BioGRID) [PMID 31871319]; RAI14 (BioGRID) [PMID 35844135]; RASAL2 (BioGRID) [PMID 35844135]; RELL1 (BioGRID) [PMID 35844135]; RHOA (BioGRID) [PMID 31871319]; RHOB (BioGRID) [PMID 31871319, 34079125]; RHOC (BioGRID) [PMID 31871319]; RHOD (BioGRID) [PMID 31871319]; RHOF (BioGRID) [PMID 31871319]; RHOG (BioGRID) [PMID 31871319]; RHOH (BioGRID) [PMID 31871319]; RHOJ (BioGRID) [PMID 31871319]; RHOQ (BioGRID) [PMID 31871319].
ARL13B interacts with RHOU (BioGRID) [PMID 31871319]; RND1 (BioGRID) [PMID 31871319]; RPS8 (BioGRID) [PMID 35844135]; RTP2 (IntAct/BioGRID) [PMID 32296183]; S100A2 (IntAct/BioGRID) [PMID 32296183]; SACM1L (IntAct/BioGRID) [PMID 32296183]; SCRIB (BioGRID) [PMID 35844135]; SDC3 (BioGRID) [PMID 27880917]; SEMA4G (IntAct/BioGRID) [PMID 32296183]; SH3BP4 (BioGRID) [PMID 35844135]; SLC13A3 (IntAct/BioGRID) [PMID 32296183]; SLC2A5 (IntAct/BioGRID) [PMID 32296183]; SLC31A1 (BioGRID) [PMID 33961781]; SLC35A1 (IntAct/BioGRID) [PMID 32296183]; SLC35B1 (IntAct/BioGRID) [PMID 32296183]; SLC38A7 (IntAct/BioGRID) [PMID 32296183]; SLC39A2 (IntAct/BioGRID) [PMID 32296183]; SLC3A2 (BioGRID) [PMID 35844135]; SLC7A1 (BioGRID) [PMID 33961781]; SLC7A5 (BioGRID) [PMID 35844135]; SLFN13 (BioGRID) [PMID 35844135]; SLTM (BioGRID) [PMID 33961781]; SMAD1 (BIND) [PMID 15761153]; SMAGP (IntAct/BioGRID) [PMID 32296183]; SPN (IntAct/BioGRID) [PMID 32296183].
ARL13B interacts with STK25 (IntAct/BioGRID) [PMID 26186194, 28514442, 33961781]; STK33 (BioGRID) [PMID 35844135]; STOM (BioGRID) [PMID 35844135]; STRIT1 (IntAct) [PMID 32296183]; STX1A (IntAct/BioGRID) [PMID 32296183]; STX6 (BioGRID) [PMID 34079125]; STX7 (IntAct/BioGRID) [PMID 32296183, 34079125]; SYTL4 (BioGRID) [PMID 35844135]; TECR (IntAct/BioGRID) [PMID 32296183]; TEX264 (IntAct/BioGRID) [PMID 32296183]; TFRC (IntAct/BioGRID) [PMID 32296183]; TGFBR1 (BIND) [PMID 15761153]; TGOLN2 (IntAct/BioGRID) [PMID 29568061]; THSD7A (IntAct/BioGRID) [PMID 32296183]; THSD7B (IntAct/BioGRID) [PMID 32296183]; TJP1 (BioGRID) [PMID 35844135]; TJP2 (BioGRID) [PMID 35844135]; TM6SF2 (IntAct/BioGRID) [PMID 32296183]; TMEM11 (IntAct/BioGRID) [PMID 32296183]; TMEM121 (IntAct/BioGRID) [PMID 32296183]; TMEM128 (IntAct/BioGRID) [PMID 32296183]; TMEM14C (IntAct/BioGRID) [PMID 32296183]; TMEM17 (IntAct/BioGRID) [PMID 26638075]; TMEM187 (IntAct/BioGRID) [PMID 32296183]; TMEM190 (IntAct/BioGRID) [PMID 32296183].
ARL13B interacts with TMEM218 (IntAct/BioGRID) [PMID 32296183]; TMEM229B (IntAct/BioGRID) [PMID 32296183]; TMEM254 (IntAct/BioGRID) [PMID 32296183]; TMEM43 (IntAct/BioGRID) [PMID 32296183]; TMEM54 (IntAct/BioGRID) [PMID 32296183]; TMEM65 (IntAct/BioGRID) [PMID 32296183]; TMEM79 (IntAct/BioGRID) [PMID 32296183]; TMEM86B (IntAct/BioGRID) [PMID 32296183]; TMEM97 (IntAct/BioGRID) [PMID 32296183]; TMPRSS11B (BioGRID) [PMID 34709727]; TMUB2 (IntAct/BioGRID) [PMID 32296183]; TNFRSF10C (IntAct/BioGRID) [PMID 32296183]; TNMD (IntAct/BioGRID) [PMID 32296183]; TNPO2 (BioGRID) [PMID 26186194]; TRARG1 (BioGRID) [PMID 32296183]; TSPO2 (IntAct/BioGRID) [PMID 32296183]; TTI1 (BioGRID) [PMID 26186194, 33961781]; TUBB4B (BioGRID) [PMID 35844135]; UBE2I (BioGRID) [PMID 23128241]; VAC14 (BioGRID) [PMID 26186194]; VAMP1 (IntAct/BioGRID) [PMID 32296183]; VAMP2 (IntAct/BioGRID) [PMID 32296183]; VAMP3 (IntAct/BioGRID) [PMID 32296183]; VAMP4 (IntAct/BioGRID) [PMID 32296183]; VSTM1 (IntAct/BioGRID) [PMID 32296183].
ARL13B interacts with WDR20 (BioGRID) [PMID 35844135]; WFDC2 (IntAct/BioGRID) [PMID 32296183]; XPR1 (BioGRID) [PMID 35844135]; YIPF6 (IntAct/BioGRID) [PMID 32296183]; ZDHHC15 (IntAct/BioGRID) [PMID 32296183]; ZDHHC5 (BioGRID) [PMID 35844135]; ZFPL1 (BioGRID) [PMID 34079125].